Disease: orofaciodigital syndrome type II
Species: Homo sapiens
Database: GenCC gene-disease validity submissions
Identifier: MONDO:0009642

Genes (1):
- NEK1 (NIMA related kinase 1): supportive (autosomal recessive, Orphanet) PMID:27530628
